Organism: Homo sapiens
Source: miEAA, NPInter mature

microRNAs (1):
- hsa-miR-449a

microRNA set: Circ-8073
